# lysosome localization

Organism: Gallus gallus
Source: Gene Ontology annotations
Aspect: biological process
Evidence codes: IBA biological aspect of ancestor; IEA electronic annotation; ISS sequence or structural similarity

Any process in which a lysosome is transported to, and/or maintained in, a specific location.

Genes annotated directly (4):
- A0A8V1A7G7: involved in, IBA
- BORCS5 (BLOC-1 related complex subunit 5): involved in, IEA; ISS; IBA
- MAP6 (microtubule associated protein 6): involved in, IEA; ISS
- NDEL1 (nudE neurodevelopment protein 1 like 1): involved in, ISS

Genes annotated directly: involved in, IEA (12):
RAB34, VPS33B, RAB3A, LAMTOR1, SYTL4, KIF5B, DEF8, FLCN, BLOC1S1, MYH9, TFEB, VPS33A

Genes annotated directly: involved in, IBA; IEA (5):
HPS6, BORCS6, TMEM106B, PLEKHM2, BLOC1S2

Further genes annotated to more specific terms (7):
CHGA CLNK GNAI1 GRP KIT NR4A3 SLC18A2

Identifier: GO:0032418
Synonyms: lysosome localisation
Parent terms: is a vacuolar localization
Child terms with annotated genes: mast cell degranulation (7)
